seminal vesicle
Caenorhabditis elegans, Alliance of Genome Resources curated wild-type expression

part of male gonad that holds mature sperm, made of a total of 12 nuclei.

Identifier: WBbt:0006870
Parent terms: is a Tissue; part of male gonad

Genes expressed here (7):
- try-5 (Trypsin-like protease try-5): (Nematoda Life Stage, in situ reporter) PMID:22125495
- F17E9.3 (TransThyretin-Related family domain): (Nematoda Life Stage, in situ reporter) PMID:30416013
- itr-1 (Inositol 1,4,5-trisphosphate receptor itr-1): (Nematoda Life Stage, in situ reporter) PMID:15958491
- K09C8.2 (uncharacterized protein): (Nematoda Life Stage, in situ reporter) PMID:16198291; (Nematoda Life Stage, in situ reporter) PMID:15987632
- ddo-3 (D-aspartate oxidase 3): (L4 larva Ce, in situ reporter) PMID:30387556; (Nematoda Life Stage, in situ reporter) PMID:22393259; 2 more
- R03H10.4 (Ig-like domain-containing protein): (Nematoda Life Stage, in situ reporter) PMID:15987632
- ins-31 (INSulin related): (Nematoda Life Stage, in situ reporter) PMID:27732864
